# Transferrin endocytosis and recycling

Organism: Homo sapiens
Source: Enrichr library BioPlanet 2019
Set type: genes taking part in a curated pathway
Resource: https://tripod.nih.gov/bioplanet/

Genes (29):
ATP6V0D1, STEAP3, ATP6V1A, ATP6V1H, ATP6V1C1, TCIRG1, ATP6V1G3, ATP6V1E2, ATP6V0E1, ATP6V1C2, ATP6V0D2, INS, INSR, ATP6V1G1, TFRC, ATP6V0A4, ATP6V1B1, ATP6V1E1, ATP6V1F, ATP6V0A1, ATP6V0C, ATP6V0B, TF, MCOLN1, ATP6V1B2,
ATP6V0E2, ATP6V1G2, ATP6V1D, ATP6V0A2
